Organism: Rattus norvegicus
Source: Rat Genome Database disease ontology annotations
Evidence codes: ISO sequence orthology

Genes annotated directly (9):
- Pax8 (paired box 8): ISO from CTD PMID:15785241
- Cbx7 (chromobox 7): ISO PMID:18701502
- Hras (HRas proto-oncogene, GTPase): ISO from CTD; ISO from OMIM
- Nras (NRAS proto-oncogene, GTPase): ISO from OMIM; ISO from CTD PMID:12727991; ISO from ClinVar PMID:12727991
- Minpp1 (multiple inositol-polyphosphate phosphatase 1): ISO from CTD; ISO from OMIM; ISO from ClinVar PMID:25741868
- Pten (phosphatase and tensin homolog): ISO from ClinVar
- Srgap1 (SLIT-ROBO Rho GTPase activating protein 1): ISO from CTD; ISO from OMIM; ISO from ClinVar PMID:25741868
- Pparg (peroxisome proliferator-activated receptor gamma): ISO from CTD PMID:15785241
- Cga (glycoprotein hormones, alpha polypeptide): ISO from CTD PMID:10566621

Disease: Follicular Thyroid Cancer
Identifier: DOID:9006494
Synonyms: NMTC2; SRGAP1-RELATED CONDITION; THYROID CANCER, NONMEDULLARY, 2
Parent terms: is a thyroid cancer
